Organism: Homo sapiens
Source: CellMarker 2.0
Tissue: Stomach
Condition: Gastric Adenocarcinoma

Marker genes (9):
- ITGAX (integrin subunit alpha X): experiment (PMID 33398161)
- CD14 (CD14 molecule): experiment (PMID 33398161)
- S100A9 (S100 calcium binding protein A9): experiment (PMID 33398161)
- CD163 (CD163 molecule): experiment (PMID 33398161)
- S100A8 (S100 calcium binding protein A8): experiment (PMID 33398161)
- FCGR3A (Fc gamma receptor IIIa): experiment (PMID 33398161)
- LYZ (lysozyme): experiment (PMID 33398161)
- CD68 (CD68 molecule): experiment (PMID 33398161)
- PTPRC (protein tyrosine phosphatase receptor type C): experiment (PMID 33398161)

Cell type: Myeloid cell, Stomach, Gastric Adenocarcinoma
Cell Ontology: CL:0000763
Papers: Single-cell dissection of intratumoral heterogeneity and lineage diversity in metastatic gastric adenocarcinoma. Nature medicine 2021 (PMID 33398161)
